Hematopoietic Stem Cell Marrow CL:0000037
Mus musculus, Enrichr library Tabula Muris

Set type: marker genes of a cell type
Resource: https://tabula-muris.ds.czbiohub.org/

Genes (79):
- Gabarapl1 (GABA type A receptor associated protein like 1)
- Ssbp2 (single-stranded DNA binding protein 2)
- Klk8 (kallikrein related-peptidase 8)
- Hoxa7 (homeobox A7)
- Tmem176a (transmembrane protein 176A)
- Per3 (period circadian clock 3)
- Otos (otospiralin)
- Abhd14a (abhydrolase domain containing 14A)
- Mpl (Mpl proto-oncogene, thrombopoietin receptor)
- Pcp4l1 (Purkinje cell protein 4-like 1)
- Afap1l1 (actin filament associated protein 1-like 1)
- Dctd (dCMP deaminase)
- Arhgap32 (Rho GTPase activating protein 32)
- Hmga2 (high mobility group AT-hook 2)
- Rgs1 (regulator of G-protein signaling 1)
- Repin1 (replication initiator 1)
- Meis1 (Meis homeobox 1)
- Sorbs3 (sorbin and SH3 domain containing 3)
- Tspan3 (tetraspanin 3)
- Tmem176b (transmembrane protein 176B)
- Osbpl1a (oxysterol binding protein-like 1A)
- Pdzk1ip1 (PDZK1 interacting protein 1)
- Hoxa9 (homeobox A9)
- Sh2d5 (SH2 domain containing 5)
- Nfix (nuclear factor I/X)
- Gata2 (GATA binding protein 2)
- Camk2a (calcium/calmodulin-dependent protein kinase II alpha)
- Tspan4 (tetraspanin 4)
- Myct1 (myc target 1)
- Hsd3b7 (hydroxy-delta-5-steroid dehydrogenase, 3 beta- and steroid delta-isomerase 7)
- Eng (endoglin)
- Erg (ETS transcription factor)
- Sdsl (serine dehydratase-like)
- Angpt1 (angiopoietin 1)
- Tfr2 (transferrin receptor 2)
- Slco3a1 (solute carrier organic anion transporter family, member 3a1)
- Kctd1 (potassium channel tetramerisation domain containing 1)
- Npl (N-acetylneuraminate pyruvate lyase)
- Abhd4 (abhydrolase domain containing 4)
- Kit (Kit proto-oncogene receptor tyrosine kinase)
- Flt3 (FMS-like tyrosine kinase 3)
- Ifitm1 (interferon induced transmembrane protein 1)
- Atp2b4 (ATPase, Ca++ transporting, plasma membrane 4)
- Myc (Myc proto-oncogene, bHLH transcription factor)
- Rangrf (RAN guanine nucleotide release factor)
- Slc22a3 (solute carrier family 22 (organic cation transporter), member 3)
- Kcnn4 (potassium intermediate/small conductance calcium-activated channel, subfamily N, member 4)
- Rbp1 (retinol binding protein 1, cellular)
- Muc13 (mucin 13, epithelial transmembrane)
- Crtap (cartilage associated protein)
- Cd34 (CD34 antigen)
- Cdk6 (cyclin dependent kinase 6)
- Def8 (differentially expressed in FDCP 8)
- Ptov1 (prostate tumor over expressed gene 1)
- Cd27 (CD27 antigen)
- Lmo2 (LIM domain only 2)
- F2rl3 (F2R like thrombin or trypsin receptor 3)
- Igfbp4 (insulin-like growth factor binding protein 4)
- Sirt3 (sirtuin 3)
- Spns2 (SPNS lysolipid transporter 2, sphingosine-1-phosphate)
- Gcsh (glycine cleavage system protein H (aminomethyl carrier))
- Smyd2 (SET and MYND domain containing 2)
- Mc5r (melanocortin 5 receptor)
- Mdga1 (MAM domain containing glycosylphosphatidylinositol anchor 1)
- Rab38 (RAB38, member RAS oncogene family)
- Syce2 (synaptonemal complex central element protein 2)
- Lzts2 (leucine zipper, putative tumor suppressor 2)
- Gcnt2 (glucosaminyl (N-acetyl) transferase 2)
- Nme4 (NME/NM23 nucleoside diphosphate kinase 4)
- Egfl7 (EGF-like domain 7)
- Hlf (HLF transcription factor, PAR bZIP family)
- Gsto1 (glutathione S-transferase omega 1)
- Kcnk12 (potassium channel, subfamily K, member 12)
- Dnmt3b (DNA methyltransferase 3B)
- Dnajc6 (DnaJ heat shock protein family (Hsp40) member C6)
- Rhobtb3 (Rho-related BTB domain containing 3)
- Tal1 (T cell acute lymphocytic leukemia 1)
- Myl10 (myosin, light chain 10, regulatory)
- G6pc3 (glucose 6 phosphatase, catalytic, 3)
